Disease: Congenitally uncorrected transposition of the great arteries with cardiac malformation
Species: Homo sapiens
Database: Orphanet rare diseases and associated genes
Identifier: ORPHA:216729
Parent terms: is a Congenitally uncorrected transposition of the great arteries

Associated genes (1):
- CFC1 (cryptic, EGF-CFC family member 1): candidate gene tested, (not yet assessed) PMID:11799476
